Organism: Homo sapiens
Source: Enrichr library Rummagene transcription factors
Set type: gene sets mined from supplementary tables of open-access papers
Resource: https://rummagene.com/

Genes (28):
HYOU1, DNAJC6, ME2, OR1Q1, RTF1, FZD7, TFDP2, LHX6, FASN, CIP2A, KIAA0513, CDH5, RB1CC1, NOTCH2, RHPN2, SASH1, RHPN2P1, ZNF106, WDR45B, FKBP14, NPEPPS, PHF3, CHMP5, SMG8, TPD52,
TMEM63B, ARPP19, DCLK3

Set: PMC10363146-41598 2023 38681 MOESM1 ESM.pdf-508-ZFX ZFX
Study: PMC10363146
